Disease: Adult-Onset Idiopathic Torsion Dystonias
Species: Homo sapiens
Database: DisGeNET, curated associations
UMLS: C0752199
Class: Disease or Syndrome

Associated genes (7):
- TOR1A (torsin family 1 member A): score 0.30; CTD; 1 papers
- GLRA1 (glycine receptor alpha 1): score 0.30; CTD; 1 papers
- GNAL (G protein subunit alpha L): score 0.30; CTD; 1 papers
- ALDH5A1 (aldehyde dehydrogenase 5 family member A1): score 0.30; CTD; 1 papers
- PRKRA (protein activator of interferon induced protein kinase EIF2AK2): score 0.30; CTD; 1 papers
- KMT2B (lysine methyltransferase 2B): score 0.30; CTD; 0 papers
- THAP1 (THAP domain containing 1): score 0.30; CTD; 1 papers
